Organism: Homo sapiens
Source: Probes & Drugs

Targets (5):
- SKA: biochemical pActivity 5.71
- FBXO3 (F-box protein 3): biochemical pActivity 5.0
- CAWG_05553: cellular pActivity 5.54
- RORC (RAR related orphan receptor C): biochemical pActivity 5.5
- PDLIM7 (PDZ and LIM domain 7): cellular pActivity 5.54

Compound: PD233868
